# LINC02000

Organism: Homo sapiens
Source: Enrichr library lncHUB lncRNA Co-Expression
Set type: genes whose expression correlates most with the named gene across public RNA-seq samples
Resource: https://amp.pharm.mssm.edu/lnchub/

Genes (100):
- ACY3 (aminoacylase 3)
- ALPI (alkaline phosphatase, intestinal)
- AMN (amnion associated transmembrane protein)
- ANKRD40CL (ANKRD40 C-terminal like)
- ANKS4B (ankyrin repeat and sterile alpha motif domain containing 4B)
- ANPEP (alanyl aminopeptidase, membrane)
- ANXA4 (annexin A4)
- AOC1 (amine oxidase copper containing 1)
- AQP8 (aquaporin 8)
- BCL2L15 (BCL2 like 15)
- BCO1 (beta-carotene oxygenase 1)
- BEST4 (bestrophin 4)
- BTNL3 (butyrophilin like 3)
- BTNL8 (butyrophilin like 8)
- C11orf86 (chromosome 11 open reading frame 86)
- C1orf210 (chromosome 1 open reading frame 210)
- C3orf85 (chromosome 3 open reading frame 85)
- CA7 (carbonic anhydrase 7)
- CALML4 (calmodulin like 4)
- CASP5 (caspase 5)
- CASP7 (caspase 7)
- CDHR2 (cadherin related family member 2)
- CDHR5 (cadherin related family member 5)
- CEACAM7 (CEA cell adhesion molecule 7)
- CES2 (carboxylesterase 2)
- CHP2 (calcineurin like EF-hand protein 2)
- CHST5 (carbohydrate sulfotransferase 5)
- CLRN3 (clarin 3)
- DHRS11 (dehydrogenase/reductase 11)
- DOK4 (docking protein 4)
- ETHE1 (ETHE1 persulfide dioxygenase)
- F2RL1 (F2R like trypsin receptor 1)
- FABP2 (fatty acid binding protein 2)
- FUT6 (fucosyltransferase 6)
- GBP3 (guanylate binding protein 3)
- GCNT3 (glucosaminyl (N-acetyl) transferase 3, mucin type)
- GIPC2 (GIPC PDZ domain containing family member 2)
- GPA33 (glycoprotein A33)
- GUCA2A (guanylate cyclase activator 2A)
- GUCA2B (guanylate cyclase activator 2B)
- HHLA2 (HHLA2 member of B7 family)
- HNF1A (HNF1 homeobox A)
- HNF4G (hepatocyte nuclear factor 4 gamma)
- IL32 (interleukin 32)
- KRT20 (keratin 20)
- LGALS2 (galectin 2)
- LGALS4 (galectin 4)
- LRRC19 (leucine rich repeat containing 19)
- LRRC66 (leucine rich repeat containing 66)
- LYPD8 (LY6/PLAUR domain containing 8)
- MEP1A (meprin A subunit alpha)
- MEP1B (meprin A subunit beta)
- MISP (mitotic spindle positioning)
- MS4A10 (membrane spanning 4-domains A10)
- MS4A12 (membrane spanning 4-domains A12)
- MVP (major vault protein)
- MYO1A (myosin IA)
- MYO7B (myosin VIIB)
- NCEH1 (neutral cholesterol ester hydrolase 1)
- NHERF4 (NHERF family PDZ scaffold protein 4)
- OTOP2 (otopetrin 2)
- PDZK1IP1 (PDZK1 interacting protein 1)
- PHGR1 (proline, histidine and glycine rich 1)
- PHLPP2 (PH domain and leucine rich repeat protein phosphatase 2)
- PIGR (polymeric immunoglobulin receptor)
- PLS1 (plastin 1)
- PPP1R14D (protein phosphatase 1 regulatory inhibitor subunit 14D)
- PRELID2 (PRELI domain containing 2)
- PRR13 (proline rich 13)
- PTPRH (protein tyrosine phosphatase receptor type H)
- RNF186 (ring finger protein 186)
- SI (sucrase-isomaltase)
- SLC26A3 (solute carrier family 26 member 3)
- SLC39A5 (solute carrier family 39 member 5)
- SLC51B (SLC51 subunit beta)
- SLC5A1 (solute carrier family 5 member 1)
- SLC67A1-AS (SLC67A1 antisense RNA)
- SLC7A9 (solute carrier family 7 member 9)
- SMIM24 (small integral membrane protein 24)
- SMPDL3A (sphingomyelin phosphodiesterase acid like 3A)
- SULT1B1 (sulfotransferase family 1B member 1)
- TDP2 (tyrosyl-DNA phosphodiesterase 2)
- TINAG (tubulointerstitial nephritis antigen)
- TLR3 (toll like receptor 3)
- TMEM139 (transmembrane protein 139)
- TMEM171 (transmembrane protein 171)
- TMEM236 (transmembrane protein 236)
- TMEM238L (transmembrane protein 238 like)
- TMEM253 (transmembrane protein 253)
- TMIGD1 (transmembrane and immunoglobulin domain containing 1)
- TNIP1 (TNFAIP3 interacting protein 1)
- TRIM10 (tripartite motif containing 10)
- TRIM15 (tripartite motif containing 15)
- TRIM40 (tripartite motif containing 40)
- TRPM6 (transient receptor potential cation channel subfamily M member 6)
- TUBAL3 (tubulin alpha like 3)
- UGT2A3 (UDP glucuronosyltransferase family 2 member A3)
- USH1C (USH1 protein network component harmonin)
- ZG16 (zymogen granule protein 16)
- ZNF575 (zinc finger protein 575)
